# KSR1 (kinase suppressor of ras 1)

Organism: Homo sapiens
Source: KEA3, PhosD.All library
Content: substrates predicted by PhosD

Predicted substrates (47):
AKT1, ARAF, ARHGEF2, BRAF, CDK20, DMPK, EGFR, EPHB2, FYN, HIPK4, ILK, INSR, JAK1, JAK2, KSR1, KSR2, LATS1, LCK, LTK, MAP2K1, MAP2K2, MAP3K1, MAP3K5, MAPK1, MAPK3,
MAPK7, MAPK8, MARK3, PAK1, PAK2, PAK3, PBK, PDGFRB, PRKAA1, PRKACA, PRKCA, PRKCD, PRKCE, PRKCZ, PRKG1, RAF1, SGK1, SRC, STK26, STK3, VAV1, VRK2
